Organism: Homo sapiens
Source: miEAA, miRPathDB GO Biological process mature

microRNAs (1):
hsa-miR-153-3p

microRNA set: positive regulation of inositol phosphate biosynthetic process
